distal arthrogryposis type 11
Homo sapiens, Rat Genome Database disease ontology annotations

A distal arthrogryposis characterized by camptodactyly and that has material basis in heterozygous mutation in the MET gene on chromosome 7q31.2.

Identifier: DOID:0061364
Synonyms: DA11
Parent terms: is a distal arthrogryposis; is a autosomal dominant disease
Evidence codes: IAGP association of genotype and phenotype

Genes annotated directly (1):
- MET (MET proto-oncogene, receptor tyrosine kinase): IAGP from ClinVar PMID:10327054; IAGP from ClinVar PMID:14559814; IAGP from ClinVar PMID:21774103; 1 more | susceptibility, IAGP from OMIM
